# MP_ABNORMAL_INTERVERTEBRAL_DISK_DEVELOPMENT

Organism: Mus musculus
Source: MSigDB 2026.2.Mm, Mammalian Phenotype Ontology

any anomaly in the formation of the cartilaginous and gelatinous structure found between vertebrae

Members (11):
Cilk1, Clec3b, Etl4, Hes7, Hspg2, Nell1, Npr3, Pax1, Rpl10a, Tbx6, Twsg1

Exact source: MP:0005229
